EDC3 (Homo sapiens): relations recorded in curated interaction databases

EDC3 interacts with ACTA1 (IntAct) [PMID 26184334]; AGAP1 (IntAct/BioGRID) [PMID 27173435]; AGO2 (BioGRID) [PMID 29395067]; AHCY (IntAct) [PMID 28877994]; ALDH18A1 (BioGRID) [PMID 35271311]; ANXA10 (IntAct/BioGRID) [PMID 21516116, 25416956, 29892012, 31515488, 32296183]; AQP12B (BioGRID) [PMID 33961781]; ARHGAP18 (BioGRID) [PMID 35271311]; ARL4C (BioGRID) [PMID 33961781]; ARL8A (BioGRID) [PMID 35844135]; ATXN2 (IntAct/BioGRID) [PMID 24981860, 26184334]; ATXN2L (IntAct/BioGRID) [PMID 24981860, 26184334]; BAG4 (IntAct/BioGRID) [PMID 25036637, 28514442, 33961781]; BRD4 (BioGRID) [PMID 32416067]; C10orf88 (BioGRID) [PMID 33961781]; C1QBP (IntAct) [PMID 26184334]; CARD9 (IntAct/BioGRID) [PMID 26186194, 28514442]; CBY1 (IntAct/BioGRID) [PMID 27173435]; CCDC102B (IntAct/BioGRID) [PMID 28514442]; CCDC59 (IntAct/BioGRID) [PMID 28514442, 33961781]; CCDC6 (BioGRID) [PMID 35831314]; CCNF (BioGRID) [PMID 36114006]; CDC25B (IntAct/BioGRID) [PMID 27173435]; CDK16 (IntAct/BioGRID) [PMID 27173435]; CEP19 (IntAct/BioGRID) [PMID 26638075].
EDC3 interacts with CEP192 (BioGRID) [PMID 29395067]; CEP63 (IntAct) [PMID 35709258]; CFTR (IntAct) [PMID 36012204]; CIAO2B (BioGRID) [PMID 23891004]; CLTA (BioGRID) [PMID 35271311]; CLTB (BioGRID) [PMID 35271311]; CLTC (IntAct/BioGRID) [PMID 26496610]; CLTCL1 (BioGRID) [PMID 33961781]; CPEB1 (IntAct/BioGRID) [PMID 35140242]; CPEB4 (BioGRID) [PMID 29395067]; CRB1 (IntAct) [PMID 26184334]; CRK (IntAct/BioGRID) [PMID 31980649]; CRKL (IntAct/BioGRID) [PMID 26496610, 33961781]; CRYAA (BioGRID) [PMID 33961781]; CTTN (IntAct) [PMID 28877994]; CUL3 (BioGRID) [PMID 35563538]; DCAF7 (BioGRID) [PMID 37689310]; DCLK1 (IntAct/BioGRID) [PMID 27173435]; DCP1A (IntAct/DIP/BioGRID/HPRD) [PMID 16364915, 19966221, 24778252, 24981860, 25036637, 26186194 and 8 more]; DCP1B (IntAct/BioGRID/HPRD) [PMID 16364915, 21516116, 24778252, 24981860, 25036637, 25416956 and 8 more]; DCP2 (IntAct/BioGRID/HPRD) [PMID 16364915, 26186194, 28514442, 29395067, 33961781]; DDX5 (IntAct) [PMID 26184334]; DDX6 (IntAct/BioGRID/HPRD) [PMID 16364915, 19285948, 23535175, 24981860, 25416956, 26184334 and 10 more]; DENND1A (IntAct/BioGRID) [PMID 27173435]; DHX9 (IntAct) [PMID 26184334].
EDC3 interacts with DYNC1LI1 (BioGRID) [PMID 28718761]; EDC4 (IntAct/BioGRID/HPRD) [PMID 16364915, 24981860, 26184334, 29395067, 33961781, 35271311 and 1 more]; EFHC2 (IntAct/BioGRID) [PMID 25416956, 29892012, 32296183]; EGLN3 (IntAct/BioGRID) [PMID 26972000]; EIF3H (BioGRID) [PMID 32269044]; EIF4E2 (IntAct/BioGRID) [PMID 27173435]; EIF4ENIF1 (IntAct/BioGRID) [PMID 26184334, 29395067]; EP300 (BioGRID) [PMID 33742100]; ESR1 (IntAct/BioGRID) [PMID 31527615]; ESR2 (BioGRID) [PMID 29509190]; FAM153A (BioGRID) [PMID 33961781]; FAM167A (BioGRID) [PMID 33961781]; FBXO16 (BioGRID) [PMID 33961781]; FXR2 (IntAct) [PMID 26184334]; G3BP1 (IntAct) [PMID 26184334]; G3BP2 (IntAct) [PMID 26184334]; GADD45GIP1 (BioGRID) [PMID 33961781]; GIGYF1 (IntAct/BioGRID) [PMID 27173435]; GOLGA1 (BioGRID) [PMID 34079125]; GRN (IntAct/BioGRID) [PMID 28514442, 33961781]; GSK3A (BioGRID) [PMID 36779422]; GSK3B (IntAct/BioGRID) [PMID 29568061, 36779422]; HDAC2 (BioGRID) [PMID 30737378]; HELZ (BioGRID) [PMID 29395067]; HIF1AN (IntAct/BioGRID) [PMID 26972000].
EDC3 interacts with HNRNPA1 (HPRD) [PMID 16364915]; HNRNPA2B1 (BioGRID) [PMID 35271311]; HNRNPH1 (IntAct) [PMID 26184334]; HNRNPH2 (IntAct) [PMID 26184334]; HOOK2 (IntAct) [PMID 34882091]; HSP90AA1 (IntAct) [PMID 26184334]; HSPA1L (HPRD) [PMID 16364915]; ITGB8 (BioGRID) [PMID 33961781]; IVNS1ABP (IntAct) [PMID 26184334]; KANK1 (BioGRID) [PMID 33961781]; KANK2 (BioGRID) [PMID 33961781]; KCTD3 (IntAct/BioGRID) [PMID 27173435]; KIF13B (IntAct/BioGRID) [PMID 27173435]; KLK10 (IntAct/BioGRID) [PMID 26186194, 28514442, 33961781]; KSR1 (IntAct/BioGRID) [PMID 27173435]; LCTL (IntAct) [PMID 26184334]; LIMA1 (IntAct/BioGRID) [PMID 27173435]; LNX1 (IntAct/BioGRID) [PMID 32296183]; LPXN (IntAct/BioGRID) [PMID 28514442, 33961781]; LRFN1 (IntAct/BioGRID) [PMID 27173435]; LRRK2 (IntAct) [PMID 31046837]; LSM12 (IntAct/BioGRID) [PMID 24981860, 26184334]; LSM14A (IntAct/BioGRID) [PMID 24981860, 26184334, 29395067, 29510985]; LSM14B (IntAct) [PMID 26184334]; LSM2 (IntAct/BioGRID) [PMID 26184334, 29395067].
EDC3 interacts with MAGI1 (IntAct/BioGRID) [PMID 27173435]; MAP1B (IntAct) [PMID 26184334]; MARF1 (BioGRID) [PMID 29395067]; MCRIP1 (IntAct) [PMID 26184334]; MCRIP2 (IntAct) [PMID 26184334]; MEX3B (BioGRID) [PMID 29395067]; MEX3D (HPRD) [PMID 16364915]; MIR15B (BioGRID) [PMID 28431233]; MOV10 (BioGRID) [PMID 29395067]; MRPL42 (BioGRID) [PMID 33961781]; MYH4 (IntAct) [PMID 26184334]; NAA40 (BioGRID) [PMID 33916271]; NAPA (IntAct) [PMID 28877994]; NAPG (IntAct) [PMID 28877994]; NBDY (IntAct) [PMID 27918561]; NTRK1 (BioGRID) [PMID 25921289]; NUFIP2 (IntAct) [PMID 26184334]; OGT (BioGRID) [PMID 32994395]; PABPC1 (IntAct/BioGRID) [PMID 24981860, 26184334]; PABPC3 (IntAct) [PMID 26184334]; PABPC4 (IntAct/BioGRID) [PMID 24981860, 26184334]; PATL1 (IntAct/BioGRID) [PMID 20584987, 26184334, 29395067]; PHGDH (IntAct) [PMID 28877994]; PIAS2 (IntAct/BioGRID) [PMID 32296183]; PIM1 (IntAct/BioGRID) [PMID 26186194, 28514442, 32707033, 33961781].
EDC3 interacts with PLEKHA4 (BioGRID) [PMID 31091453]; PLEKHA7 (IntAct) [PMID 28877994]; PML (BioGRID) [PMID 34795231]; PNLIPRP2 (BioGRID) [PMID 33961781]; PNMA2 (BioGRID) [PMID 33961781]; PNRC2 (BioGRID) [PMID 33961781]; PPP1R35 (IntAct/BioGRID) [PMID 26496610]; PPP2R5A (BioGRID) [PMID 33961781]; PPP2R5D (BioGRID) [PMID 33961781]; PRKN (BioGRID) [PMID 35256949, 35509820]; PRNP (BioGRID) [PMID 36543142]; PSMA5 (BioGRID) [PMID 34831298]; QARS1 (IntAct/BioGRID) [PMID 32296183]; RAB3IP (IntAct/BioGRID) [PMID 27173435]; RCCD1 (BioGRID) [PMID 24981860]; RNF123 (BioGRID) [PMID 29676528]; RPL13A (IntAct) [PMID 26184334]; RPL14 (IntAct) [PMID 26184334]; RPL24 (IntAct) [PMID 26184334]; RPL29 (IntAct) [PMID 26184334]; RPL7 (IntAct) [PMID 26184334]; RPLP0 (IntAct) [PMID 26184334]; RPN1 (IntAct) [PMID 28877994]; RPRD1B (IntAct) [PMID 28877994]; RPS13 (IntAct) [PMID 26184334].
EDC3 interacts with RPS18 (IntAct) [PMID 26184334]; RPS3 (IntAct) [PMID 26184334]; RPS4X (IntAct) [PMID 26184334]; RPS8 (IntAct) [PMID 26184334]; RPSA (IntAct) [PMID 28877994]; RRBP1 (IntAct) [PMID 28877994]; RSPRY1 (IntAct) [PMID 28877994]; SAFB (IntAct) [PMID 28877994]; SAMD4B (BioGRID) [PMID 29395067]; SDC4 (IntAct) [PMID 28877994]; SEC13 (IntAct) [PMID 28877994]; SEC23A (IntAct) [PMID 28877994]; SEC23B (IntAct) [PMID 28877994]; SEC24C (IntAct) [PMID 28877994]; SEH1L (IntAct) [PMID 28877994]; SEMA7A (IntAct) [PMID 28877994]; SEPHS1 (IntAct) [PMID 28877994]; SEPTIN2 (IntAct) [PMID 28877994]; SEPTIN7 (IntAct) [PMID 28877994]; SERBP1 (BioGRID) [PMID 33961781]; SERPINH1 (IntAct) [PMID 28877994]; SET (IntAct) [PMID 28877994]; SETD1A (IntAct) [PMID 28877994]; SF1 (IntAct) [PMID 28877994]; SFN (IntAct/BioGRID) [PMID 15778465, 36931259].
EDC3 interacts with SFPQ (IntAct) [PMID 26184334, 28877994]; SGF29 (IntAct) [PMID 28877994]; SGTA (IntAct) [PMID 28877994]; SH3GL1 (IntAct) [PMID 28877994]; SH3KBP1 (IntAct) [PMID 28877994]; SH3PXD2A (IntAct/BioGRID) [PMID 27173435]; SHKBP1 (IntAct) [PMID 28877994]; SIPA1L1 (IntAct/BioGRID) [PMID 27173435]; SIPA1L3 (IntAct) [PMID 28877994]; SLBP (IntAct) [PMID 28877994]; SMG7 (BioGRID) [PMID 29395067]; SMN1 (IntAct) [PMID 28877994]; SMN2 (IntAct) [PMID 28877994]; SMTN (IntAct) [PMID 28877994]; SNCA (IntAct/BioGRID) [PMID 31980649, 36634849]; SNRNP70 (IntAct) [PMID 28877994]; SNRPD3 (IntAct) [PMID 26184334]; SNW1 (IntAct) [PMID 28877994]; SNX9 (IntAct) [PMID 28877994]; SORBS1 (IntAct) [PMID 28877994]; SORBS2 (IntAct) [PMID 28877994]; SPINT1 (IntAct) [PMID 28877994]; SPTAN1 (IntAct) [PMID 28877994]; SPTBN1 (IntAct) [PMID 28877994]; SQSTM1 (IntAct) [PMID 28877994].
EDC3 interacts with SRC (IntAct) [PMID 28877994]; SRGAP2 (IntAct/BioGRID) [PMID 27173435]; SRRM2 (IntAct) [PMID 26184334, 28877994]; SRRT (IntAct) [PMID 28877994]; SRSF12 (IntAct/BioGRID) [PMID 27173435]; SSR1 (IntAct) [PMID 28877994]; STAU1 (BioGRID) [PMID 36232890]; STIL (IntAct/BioGRID) [PMID 26638075]; STK16 (BioGRID) [PMID 33961781]; STK38L (IntAct) [PMID 30108113]; STOML2 (IntAct) [PMID 28877994]; STON2 (IntAct) [PMID 28877994]; SYDE1 (IntAct/BioGRID) [PMID 27173435]; TERF2 (BioGRID) [PMID 20811636]; TESK2 (IntAct/BioGRID) [PMID 27173435]; TGOLN2 (BioGRID) [PMID 35696571]; TIPARP (BioGRID) [PMID 35439318]; TNIP2 (BioGRID) [PMID 27609421]; TNRC6A (BioGRID) [PMID 29395067]; TRIM25 (BioGRID) [PMID 29117863]; TRIM37 (BioGRID) [PMID 32908313]; TRIM67 (BioGRID) [PMID 36215168]; UPF1 (IntAct/BioGRID/HPRD) [PMID 16364915]; USP4 (IntAct/BioGRID) [PMID 19615732, 33961781]; VCPIP1 (BioGRID) [PMID 29395067].
EDC3 interacts with VPS33B (BioGRID) [PMID 29778605]; WIPI1 (BioGRID) [PMID 33499712]; XPO1 (BioGRID) [PMID 26673895]; XRN1 (BioGRID) [PMID 29395067]; YBX1 (IntAct) [PMID 26184334]; YTHDF3 (BioGRID) [PMID 29395067]; YWHAB (IntAct/BioGRID/HPRD) [PMID 15324660, 17353931, 24255178, 35271311, 36931259]; YWHAE (IntAct/BioGRID) [PMID 29395067, 35271311, 36931259]; YWHAG (IntAct/BioGRID/HPRD) [PMID 15324660, 17353931, 28514442, 29395067, 33961781, 35271311 and 1 more]; YWHAH (IntAct/BioGRID) [PMID 28514442, 29395067, 33961781, 35271311, 36931259]; YWHAQ (IntAct/BioGRID) [PMID 17353931, 28514442, 33961781, 36931259]; YWHAZ (IntAct/BioGRID) [PMID 15161933, 17353931, 35271311, 36931259]; ZBTB21 (IntAct/BioGRID) [PMID 27173435]; ZC3HAV1 (BioGRID) [PMID 29395067]; ZFP36 (IntAct/BioGRID/HPRD) [PMID 16364915, 29395067]; ZFP36L1 (IntAct) [PMID 36931259]; ZNF638 (IntAct/BioGRID) [PMID 27173435]; ZRANB1 (BioGRID) [PMID 35944360].
EDC3 is in a complex with DCP1A (IntAct/CORUM) [PMID 14681455, 16364915, 24510189, 34827671]; DCP1B (IntAct) [PMID 14681455, 24510189, 34827671]; DCP2 (IntAct/CORUM) [PMID 14681455, 16364915, 24510189, 34827671]; DDX6 (IntAct/CORUM) [PMID 14681455, 16364915, 24510189, 34827671]; EDC4 (IntAct/CORUM) [PMID 14681455, 16364915, 24510189, 34827671]; XRN1 (IntAct) [PMID 14681455, 24510189, 34827671].